Organism: Bos taurus
Source: Gene Ontology annotations
Aspect: biological process
Evidence codes: IBA biological aspect of ancestor; IEA electronic annotation

Genes annotated directly (2):
- POLD1 (DNA polymerase delta 1, catalytic subunit): involved in, IBA
- POLG (DNA polymerase gamma, catalytic subunit): involved in, IEA

GO term: DNA replication proofreading
Correction of replication errors by DNA polymerase using a 3'-5' exonuclease activity.
Identifier: GO:0045004
Parent terms: is a DNA repair; is a DNA-templated DNA replication maintenance of fidelity
